Organism: Rattus norvegicus
Source: Rat Genome Database, Mammalian Phenotype annotations

Genes whose perturbation gives this phenotype (7):
- Hsd11b2 (hydroxysteroid 11-beta dehydrogenase 2): PMID:26077568
- Glp1r (glucagon-like peptide 1 receptor): PMID:35618993
- Ghrh (growth hormone releasing hormone): PMID:40474491
- Abcc8 (ATP binding cassette subfamily C member 8): PMID:30616503
- Zbtb16 (zinc finger and BTB domain containing 16): PMID:28396530
- Krtcap3 (keratinocyte associated protein 3): PMID:36212147
- Cfb (complement factor B): PMID:28739975

Phenotype: increased insulin sensitivity
greater ability to clear glucose from the bloodstream when given insulin than normal; can result in hypoglycemia
Identifier: MP:0002891
Synonyms: decreased insulin resistance; enhanced insulin sensitivity
Parent terms: is a abnormal glucose homeostasis
